TLE3
Homo sapiens, miEAA, miRTarBase mature

microRNAs (46):
- hsa-miR-10a-5p
- hsa-miR-1260b
- hsa-miR-141-5p
- hsa-miR-185-5p
- hsa-miR-18a-5p
- hsa-miR-1911-3p
- hsa-miR-196b-5p
- hsa-miR-222-3p
- hsa-miR-296-3p
- hsa-miR-3129-3p
- hsa-miR-3150b-3p
- hsa-miR-3163
- hsa-miR-34a-5p
- hsa-miR-3929
- hsa-miR-4306
- hsa-miR-4311
- hsa-miR-4478
- hsa-miR-4510
- hsa-miR-4644
- hsa-miR-4689
- hsa-miR-4784
- hsa-miR-4786-5p
- hsa-miR-505-3p
- hsa-miR-548c-3p
- hsa-miR-5583-5p
- hsa-miR-595
- hsa-miR-6127
- hsa-miR-6129
- hsa-miR-6130
- hsa-miR-6133
- hsa-miR-615-3p
- hsa-miR-648
- hsa-miR-6731-5p
- hsa-miR-6739-5p
- hsa-miR-6758-5p
- hsa-miR-6760-5p
- hsa-miR-6856-5p
- hsa-miR-6858-5p
- hsa-miR-6873-5p
- hsa-miR-7160-5p
- hsa-miR-744-5p
- hsa-miR-765
- hsa-miR-767-5p
- hsa-miR-8085
- hsa-miR-92a-3p
- hsa-miR-93-5p
